COL6A6 (Homo sapiens): relations recorded in curated interaction databases

COL6A6 interacts with ALDH1B1 (IntAct/BioGRID) [PMID 30021884]; SSR3 (IntAct/BioGRID) [PMID 30021884].